Organism: Homo sapiens
Source: Enrichr library DisGeNET
Set type: genes associated with a disease
Resource: https://www.disgenet.org

Genes (18):
- ABO (ABO, alpha 1-3-N-acetylgalactosaminyltransferase and alpha 1-3-galactosyltransferase)
- ALB (albumin)
- ATP12A (ATPase H+/K+ transporting non-gastric alpha2 subunit)
- ATP6AP1 (ATPase H+ transporting accessory protein 1)
- ATP6V0A4 (ATPase H+ transporting V0 subunit a4)
- ATP6V1B1 (ATPase H+ transporting V1 subunit B1)
- CA2 (carbonic anhydrase 2)
- CANX (calnexin)
- DNAH8 (dynein axonemal heavy chain 8)
- EPHA3 (EPH receptor A3)
- FLNA (filamin A)
- GYPA (glycophorin A (MNS blood group))
- GYPB (glycophorin B (MNS blood group))
- GYPE (glycophorin E (MNS blood group))
- OSGEP (O-sialoglycoprotein endopeptidase)
- SLC26A7 (solute carrier family 26 member 7)
- SLC4A1 (solute carrier family 4 member 1 (Diego blood group))
- SLC4A4 (solute carrier family 4 member 4)

Gene list: Distal Renal Tubular Acidosis
